Organism: Homo sapiens
Source: miEAA, GO Annotations indirect mature

microRNAs (8):
- hsa-let-7b-5p
- hsa-miR-155-5p
- hsa-miR-181a-2-3p
- hsa-miR-2276-3p
- hsa-miR-26b-5p
- hsa-miR-6509-3p
- hsa-miR-6722-5p
- hsa-miR-8057

microRNA set: membrane curvature sensor activity (GO:0140090)
